Gene list: regulation of cholesterol transport (GO:0032374)
Species: Danio rerio
Database: FishEnrichr library GO Biological Process 2018
Set type: genes annotated to a Gene Ontology biological process

Genes (11):
apoeb, apoa4a, apoa1b, apoa1a, apoea, si:dkey-7f3, zgc:162608, abca1a, yjefn3, apoa4b, abcg1
